acetylcholine:proton antiporter activity
Bos taurus, Gene Ontology annotations

Enables the transfer of a solute or solutes from one side of a membrane to the other according to the reaction: H+(out) + acetylcholine(in) = H+(in) + acetylcholine(out).

Identifier: GO:0005278
Synonyms: acetylcholine:hydrogen antiporter activity
Parent terms: is a acetylcholine transmembrane transporter activity; is a proton transmembrane transporter activity; is a antiporter activity
Aspect: molecular function
Evidence codes: IBA biological aspect of ancestor; IEA electronic annotation

Genes annotated directly (1):
- SLC18A3 (solute carrier family 18 member A3): enables, IBA; IEA
